Organism: Homo sapiens
Source: miEAA, miRTarBase mature

microRNAs (20):
hsa-miR-135a-5p hsa-miR-4647 hsa-miR-92a-3p hsa-miR-4652-3p hsa-miR-4677-3p hsa-miR-4316 hsa-miR-135b-5p hsa-miR-147a hsa-miR-6867-5p hsa-miR-6818-5p hsa-miR-548e-5p hsa-miR-4455 hsa-miR-1294 hsa-miR-4679 hsa-miR-24-3p hsa-miR-4662b hsa-miR-136-3p hsa-miR-574-5p hsa-miR-4426 hsa-miR-4743-3p

microRNA set: TTLL7
